Phenotype: abnormal manchette assembly
Species: Mus musculus
Database: Mouse Genome Informatics, Mammalian Phenotype annotations of single-gene genotypes
Description: any anomaly in the aggregation, arrangement and/or bonding together of a set of components to form a manchette
Identifier: MP:0031374
Synonyms: abnormal manchette formation
Parent terms: is a abnormal spermiogenesis; is a abnormal manchette morphology

Genes whose perturbation gives this phenotype (11):
- Cfap119 (cilia and flagella associated protein 119): Cfap119<em1Gaof>/Cfap119<em1Gaof> PMID:37601242
- Pfn3 (profilin 3): Pfn3<em1Hsc>/Pfn3<em1Hsc> PMID:34869336; Pfn3<em2Hsc>/Pfn3<em2Hsc> PMID:34869336; Pfn3<em3Hsc>/Pfn3<em3Hsc> PMID:34869336
- Agbl5 (ATP/GTP binding protein-like 5): Agbl5<tm1.2Ics>/Agbl5<tm1.2Ics> PMID:30635446
- Spag4 (sperm associated antigen 4): Spag4<tm1(KOMP)Mbp>/Spag4<tm1(KOMP)Mbp> PMID:26621829
- Spag17 (sperm associated antigen 17): Spag17<tm1b(KOMP)Wtsi>/Spag17<tm1b(KOMP)Wtsi> PMID:29690537
- Spast (spastin): Spast<tm1a(KOMP)Wtsi>/Spast<tm1a(KOMP)Wtsi> PMID:36971361
- Ggnbp2 (gametogenetin binding protein 2): Ggnbp2<Gt(IST12476F10)Tigm>/Ggnbp2<Gt(IST12476F10)Tigm> PMID:28823874
- Pfn4 (profilin family, member 4): Pfn4<em1Hsc>/Pfn4<em1Hsc> PMID:35950913; Pfn4<em2Hsc>/Pfn4<em2Hsc> PMID:35950913
- Cep78 (centrosomal protein 78): Cep78<em1Xjg>/Cep78<em1Xjg> PMID:36756949
- t (t-complex): t<w8>/t<w8> PMID:9674995
- Cfap65 (cilia and flagella associated protein 65): Cfap65<em1Yqt>/Cfap65<em1Yqt> PMID:34231842
